Set: Increased susceptibility to bacterial infections
Species: Homo sapiens
Database: Enrichr library DisGeNET
Set type: genes associated with a disease
Resource: https://www.disgenet.org

Genes (57):
IL2RA, STK4, DOCK8, G6PC3, CXCR4, CD8A, ELANE, TBCE, WAS, CD79A, AICDA, JAGN1, C3, PIK3R1, RAG2, BTK, FERMT3, IKZF1, HBB, MBTPS2, CD19, TNFRSF13B, CR2, CFD, CD40LG,
ATP6AP1, DCLRE1C, RAG1, ADA, RFXAP, CD81, CD79B, MS4A1, RFX5, PNP, CD40, CIITA, ICOS, MALT1, HAX1, SLC37A4, RFXANK, MAN2B1, ANTXR2, SAMD9, RAB27A, UNG, CFH, AP3B1, IKBKG,
EPG5, IGHM, BLNK, SLC35A1, TNFRSF13C, IGLL1, STIM1
